# Epithelial cell, External genitalia

Organism: Mus musculus
Source: CellMarker 2.0
Tissue: External genitalia
Condition: normal

Marker genes (3):
- Krt5 (keratin 5): experiment (PMID 34155146)
- Krt15 (keratin 15): experiment (PMID 34155146)
- Krt14 (keratin 14): experiment (PMID 34155146)

Cell Ontology: CL:0000066
Papers: Developmental and sexual dimorphic atlas of the prenatal mouse external genitalia at the single-cell level. Proceedings of the National Academy of Sciences of the United States of America 2021 (PMID 34155146)
